Compound: ML324
Species: Homo sapiens
Database: Probes & Drugs

Targets (6):
- KDM4A (lysine demethylase 4A): inhibitor; biochemical pActivity 6.0
- KDM4E (lysine demethylase 4E): inhibitor; biochemical pActivity 6.04
- L3MBTL1 (L3MBTL histone methyl-lysine binding protein 1): biochemical pActivity 4.7
- TET1 (tet methylcytosine dioxygenase 1): cellular pActivity 5.08
- TET2 (tet methylcytosine dioxygenase 2): cellular pActivity 5.81
- TET3 (tet methylcytosine dioxygenase 3): cellular pActivity 5.9
